GO term: histone methyltransferase complex
Species: Gallus gallus
Database: Gene Ontology annotations
Description: A multimeric complex that is able to catalyze the addition of methyl groups to histone proteins.
Identifier: GO:0035097
Parent terms: is a methyltransferase complex; is a nuclear protein-containing complex; part of nucleoplasm
Child terms with annotated genes: ESC/E(Z) complex (12); MLL1/2 complex (16); MLL3/4 complex (5); Set1C/COMPASS complex (9)
Aspect: cellular component
Evidence codes: IBA biological aspect of ancestor; IEA electronic annotation; ISS sequence or structural similarity

Genes annotated directly (5):
- HCFC2 (host cell factor C2): part of, IBA
- HDAC9 (histone deacetylase 9): part of, ISS
- JARID2 (jumonji and AT-rich interaction domain containing 2): part of, IEA; ISS
- KMT2A (lysine methyltransferase 2A): part of, IEA; IBA
- ZNF335 (zinc finger protein 335): colocalizes with, IEA

Genes annotated directly: part of, IEA (11):
- PAXIP1 (PAX interacting protein 1)
- PRMT5 (protein arginine methyltransferase 5)
- WDR5B (WD repeat domain 5B)
- ASH2L (ASH2 like histone lysine methyltransferase complex subunit)
- WDR82 (WD repeat domain 82)
- CBX5 (chromobox 5)
- KDM1A (lysine demethylase 1A)
- N6AMT1 (N-6 adenine-specific DNA methyltransferase 1 (putative))
- KMT2C (lysine methyltransferase 2C)
- SETD1A (SET domain containing 1A)
- NCOA6 (nuclear receptor coactivator 6)

Further genes annotated to more specific terms (30):
KMT2D EZH1 DPY30 TAF9 INO80C TAF7 TRIM37 PHF19 SIRT1 A0A8V0X885 MAX RBBP5 BOD1L1 MGA RBBP7 LAS1L AEBP2 EED MTF2 KANSL1 MCRS1 TAF4 RBBP4 SUZ12 TEX10
LOC107050768 DYDC2 HDAC2 E2F6 A0A8V0X2U4
